# LPA

Organism: Homo sapiens
Source: Harmonizome dataset DGIdb Drug Targets 2026
Set type: drug
Association: protein-drug associations by data aggregation and curation
Measurement: association by data aggregation

lipoprotein, Lp(a). The protein encoded by this gene is a serine proteinase that inhibits the activity of tissue-type plasminogen activator I. The encoded protein constitutes a substantial portion of lipoprotein(a) and is proteolytically cleaved, resulting in fragments that attach to atherosclerotic lesions and promote thrombogenesis. Elevated plasma levels of this protein are linked to atherosclerosis. Depending on the individual, the encoded protein contains 2-43 copies of kringle-type domains. The allele represented here contains 15 copies of the kringle-type repeats and corresponds to that found in the reference genome sequence. [provided by RefSeq, Dec 2009] (NCBI Entrez Gene Database, 4018)

Genes (7):
- LPAR6 (lysophosphatidic acid receptor 6)
- GPR87 (G protein-coupled receptor 87)
- P2RY10 (P2Y receptor family member 10)
- LPAR4 (lysophosphatidic acid receptor 4)
- LPAR5 (lysophosphatidic acid receptor 5)
- LPAR2 (lysophosphatidic acid receptor 2)
- LPAR3 (lysophosphatidic acid receptor 3)

Link: https://dgidb.org/results?searchType=drug&searchTerms=LPA
